Organism: Homo sapiens
Source: Harmonizome dataset GO Biological Process Annotations
Set type: biological process
Association: gene-biological process associations from curated gene annotations
Measurement: association by literature curation

Genes (14):
- ADRB1 (adrenoceptor beta 1)
- ANK2 (ankyrin 2)
- ATP1A1 (ATPase Na+/K+ transporting subunit alpha 1)
- ATP1A2 (ATPase Na+/K+ transporting subunit alpha 2)
- GATA4 (GATA binding protein 4)
- MYBPC3 (myosin binding protein C3)
- MYLK2 (myosin light chain kinase 2)
- PDE4B (phosphodiesterase 4B)
- PDE4D (phosphodiesterase 4D)
- PLN (phospholamban)
- SCN5A (sodium voltage-gated channel alpha subunit 5)
- SRI (sorcin)
- STC1 (stanniocalcin 1)
- TNNC1 (troponin C1, slow skeletal and cardiac type)

Gene set: regulation of actin filament-based movement
Any process that modulates the frequency, rate or extent of actin filament-based movement. (Gene Ontology, GO_1903115)
Link: http://amigo.geneontology.org/amigo/term/GO:1903115
